Organism: Candida albicans SC5314
Source: Gene Ontology annotations
Aspect: biological process
Evidence codes: IMP mutant phenotype

Genes annotated directly (1):
- CCC2 (Cu(2+)-transporting P-type ATPase): acts upstream of or within, IMP PMID:40589096

Further genes annotated to more specific terms (90):
- ARV1 (sterol homeostasis protein)
- ATG15 (triglyceride lipase)
- AUR1 (inositol phosphorylceramide synthase)
- AYR1 (acylglycerone-phosphate reductase)
- AYR2 (Ayr2p)
- BST1
- C3_03130C_A
- CAALFM_C100100CA (cardiolipin synthase)
- CAALFM_C100470CA (N-acetylphosphatidylethanolamine-hydrolyzing phospholipase D)
- CAALFM_C104280CA (GPI-anchor transamidase)
- CAALFM_C105160CA (uncharacterized protein)
- CAALFM_C105980WA (1-phosphatidylinositol 4-kinase)
- CAALFM_C108860CA (phosphatidylinositol-3-phosphatase)
- CAALFM_C200790CA (diacylglycerol kinase)
- CAALFM_C208690CA (uncharacterized protein)
- CAALFM_C300470WA (uncharacterized protein)
- CAALFM_C302010CA (uncharacterized protein)
- CAALFM_C304350CA (uncharacterized protein)
- CAALFM_C305300CA (bifunctional choline kinase/ethanolamine kinase)
- CAALFM_C407200CA (putative lipid phosphatase)
- CAALFM_C503460CA (uncharacterized protein)
- CAALFM_C505040WA (putative glycosylphosphatidylinositol-alpha 1,2 mannosyltransferase)
- CAALFM_C505210WA (uncharacterized protein)
- CAALFM_C600490WA (carboxylic ester hydrolase)
- CAALFM_C601300WA (putative acyltransferase)
- CAALFM_C601340CA (phosphatidylglycerophosphatase)
- CAALFM_C601370WA (uncharacterized protein)
- CAALFM_C602420WA (phosphatidylglycerol phospholipase)
- CAALFM_C603040CA (phosphatidylinositol-3,5-bisphosphate 5-phosphatase)
- CAALFM_C701320WA (uncharacterized protein)
- CAALFM_C704090CA (uncharacterized protein)
- CAALFM_CR08430WA (uncharacterized protein)
- CDS1 (phosphatidate cytidylyltransferase)
- CHO1 (CDP-diacylglycerol-serine O-phosphatidyltransferase)
- CHO2 (phosphatidylethanolamine N-methyltransferase)
- CWH43 (Cwh43p)
- DPM1 (dolichyl-phosphate beta-D-mannosyltransferase)
- EPT1
- ERI1
- FAB1 (1-phosphatidylinositol-3-phosphate 5-kinase)
- GDE1 (glycerophosphocholine phosphodiesterase)
- GPC1
- GPI1 (phosphatidylinositol N-acetylglucosaminyltransferase)
- GPI13 (mannose-ethanolamine phosphotransferase)
- GPI14
- GPI15
- GPI19 (phosphatidylinositol N-acetylglucosaminyltransferase)
- GPI2 (phosphatidylinositol N-acetylglucosaminyltransferase)
- GPI7 (mannose-ethanolamine phosphotransferase)
- GUP1 (O-acyltransferase)
- GWT1 (glucosaminyl-phosphotidylinositol O-acyltransferase)
- HAL21 (3'(2'),5'-bisphosphate nucleotidase)
- HAL22 (Hal22p)
- ICE2
- INP51 (phosphoinositide 5-phosphatase)
- INP52
- INP54
- IPK2 (inositol polyphosphate multikinase)
- IPT1 (inositolphosphotransferase)
- KCS1 (inositol polyphosphate kinase)
- LPT1 (lysophospholipid acyltransferase)
- MCD4 (mannose-ethanolamine phosphotransferase)
- MSS4 (1-phosphatidylinositol-4-phosphate 5-kinase)
- MUQ1 (ethanolamine-phosphate cytidylyltransferase)
- OPI3 (bifunctional phosphatidyl-N-methylethanolamine N-methyltransferase/phosphatidyl-N-dimethylethanolamine N-methyltransferase)
- PCT1 (choline-phosphate cytidylyltransferase)
- PEL1 (CDP-diacylglycerol--glycerol-3-phosphate 3-phosphatidyltransferase)
- PIKA (1-phosphatidylinositol 4-kinase)
- PIKALPHA
- PIS1
- PLB1 (Plb1p)
- PLB2 (Plb2p)
- PLB3 (lysophospholipase)
- PLB4.5 (Plb4.5p)
- PLB5 (Plb5p)
- PLD1 (phospholipase D)
- PSD1 (phosphatidylserine decarboxylase 1)
- PSD2 (phosphatidylserine decarboxylase 2)
- PTH1 (putative phosphatidate cytidylyltransferase)
- SAC1 (phosphatidylinositol-3-phosphatase)
- SEC14 (phosphatidylinositol/phosphatidylcholine transfer protein)
- SLC1 (1-acylglycerol-3-phosphate O-acyltransferase)
- SMP3 (glycosylphosphatidylinositol-alpha 1,2 mannosyltransferase)
- SPO1 (putative carboxylic ester hydrolase)
- SPT14 (phosphatidylinositol N-acetylglucosaminyltransferase)
- SRG1
- STT4 (1-phosphatidylinositol 4-kinase)
- TAZ1 (lysophosphatidylcholine acyltransferase)
- TEP1 (putative phosphatidylinositol-3,4,5-trisphosphate 3-phosphatase)
- VPS34 (phosphatidylinositol 3-kinase)

GO term: glycerophospholipid metabolic process
The chemical reactions and pathways involving glycerophospholipids, any derivative of glycerophosphate that contains at least one O-acyl, O-alkyl, or O-alkenyl group attached to the glycerol residue.
Identifier: GO:0006650
Synonyms: glycerophospholipid metabolism; phosphoglyceride metabolic process; phosphoglyceride metabolism
Parent terms: is a phospholipid metabolic process; is a glycerolipid metabolic process
Child terms with annotated genes: GPI anchor metabolic process (26); phosphatidylserine metabolic process (4); phosphatidylethanolamine metabolic process (8); CDP-diacylglycerol metabolic process (2); phosphatidylcholine metabolic process (8); phosphatidylglycerol metabolic process (6); phosphatidic acid metabolic process (11); glycerophospholipid biosynthetic process (67); glycerophospholipid catabolic process (9); phosphatidylinositol metabolic process (14)
